Cancer cell, Lymph, Primary mediastinal B-cell lymphoma
Homo sapiens, CellMarker 2.0

Cell Ontology: CL:0001064
Papers: Combining gene expression profiling and machine learning to diagnose B-cell non-Hodgkin lymphoma. Blood cancer journal 2020 (PMID 32444689)
Tissue: Lymph
Condition: Primary mediastinal B-cell lymphoma

Marker genes (12):
- PDCD1LG2 (programmed cell death 1 ligand 2): reported as PD-L2; experiment (PMID 32444689)
- TRAF1 (TNF receptor associated factor 1): experiment (PMID 32444689)
- MAL (mal, T cell differentiation protein (MAL blood group)): experiment (PMID 32444689)
- FAS (Fas cell surface death receptor): reported as CD95; experiment (PMID 32444689)
- TNFRSF8 (TNF receptor superfamily member 8): reported as CD30; experiment (PMID 32444689)
- JAK2 (Janus kinase 2): experiment (PMID 32444689)
- FGFR1 (fibroblast growth factor receptor 1): experiment (PMID 32444689)
- TFRC (transferrin receptor): reported as CD71; experiment (PMID 32444689)
- STAT6 (signal transducer and activator of transcription 6): experiment (PMID 32444689)
- IL4I1 (interleukin 4 induced 1): experiment (PMID 32444689)
- CD274 (CD274 molecule): reported as PD-L1; experiment (PMID 32444689)
- FCER2 (Fc epsilon receptor II): reported as CD23; experiment (PMID 32444689)
